Organism: Homo sapiens
Source: Rat Genome Database disease ontology annotations
Evidence codes: IAGP association of genotype and phenotype

Genes annotated directly (1):
- TP53RK (TP53 regulating kinase): IAGP from ClinVar; IAGP from OMIM; IAGP from ClinVar PMID:25741868; 1 more

Disease: Galloway-Mowat syndrome 4
A Galloway-Mowat syndrome that has material basis in homozygous or compound heterozygous mutation in the TP53RK gene on chromosome 20q13.
Identifier: DOID:0080246
Synonyms: GAMOS4; TP53RK-RELATED CONDITION
Parent terms: is a autosomal recessive disease; is a Galloway-Mowat syndrome
